TAP binding (GO:0046977)
Homo sapiens, miEAA, GO Annotations indirect mature

microRNAs (112):
hsa-miR-30d-3p, hsa-miR-1299, hsa-miR-767-5p, hsa-miR-4492, hsa-miR-6797-5p, hsa-miR-3183, hsa-miR-4534, hsa-miR-3672, hsa-miR-6822-5p, hsa-miR-4670-3p, hsa-miR-124-3p, hsa-miR-218-5p, hsa-miR-654-5p, hsa-miR-149-3p, hsa-miR-3191-3p, hsa-miR-3144-5p, hsa-miR-5584-5p, hsa-miR-330-5p, hsa-miR-6883-5p, hsa-miR-4697-3p, hsa-miR-615-3p, hsa-miR-6818-3p, hsa-miR-1249-5p, hsa-miR-6800-3p, hsa-miR-626,
hsa-miR-6756-5p, hsa-miR-3175, hsa-miR-3151-5p, hsa-miR-548ao-5p, hsa-miR-484, hsa-miR-875-3p, hsa-miR-30e-3p, hsa-miR-5047, hsa-miR-6733-3p, hsa-miR-6829-5p, hsa-miR-4447, hsa-miR-199a-3p, hsa-miR-423-3p, hsa-miR-199b-3p, hsa-miR-6817-3p, hsa-miR-8060, hsa-miR-4524a-3p, hsa-miR-450a-2-3p, hsa-miR-6876-3p, hsa-miR-4302, hsa-miR-4656, hsa-miR-6845-3p, hsa-miR-491-5p, hsa-miR-6857-5p, hsa-miR-936,
hsa-miR-8089, hsa-miR-152-3p, hsa-miR-183-5p, hsa-miR-3620-5p, hsa-miR-593-3p, hsa-miR-548ax, hsa-miR-6777-5p, hsa-miR-6895-3p, hsa-miR-6889-5p, hsa-miR-509-3p, hsa-miR-6750-5p, hsa-miR-1306-5p, hsa-miR-495-5p, hsa-miR-518c-5p, hsa-miR-4472, hsa-miR-6742-5p, hsa-let-7e-5p, hsa-miR-2110, hsa-miR-6128, hsa-miR-6796-5p, hsa-miR-6768-5p, hsa-miR-4675, hsa-miR-6785-5p, hsa-miR-6130, hsa-miR-326,
hsa-miR-762, hsa-miR-6764-3p, hsa-miR-6810-5p, hsa-miR-4498, hsa-miR-3191-5p, hsa-miR-148a-3p, hsa-miR-9500, hsa-miR-542-5p, hsa-miR-5001-5p, hsa-miR-4510, hsa-miR-1301-3p, hsa-miR-4728-5p, hsa-miR-222-5p, hsa-miR-4723-3p, hsa-miR-9-5p, hsa-miR-6854-5p, hsa-miR-6766-5p, hsa-miR-4756-3p, hsa-miR-10b-3p, hsa-miR-4741, hsa-miR-1587, hsa-miR-6825-5p, hsa-miR-6824-3p, hsa-miR-6129, hsa-miR-7156-3p,
hsa-miR-4660, hsa-miR-3129-5p, hsa-miR-139-3p, hsa-miR-6127, hsa-miR-6133, hsa-miR-6864-3p, hsa-miR-8082, hsa-miR-6769b-3p, hsa-miR-30a-3p, hsa-miR-541-3p, hsa-miR-148b-3p, hsa-miR-4652-5p
